Disease: autosomal recessive intellectual developmental disorder 83
Species: Homo sapiens
Database: Alliance of Genome Resources disease annotations
Description: An autosomal recessive intellectual developmental disorder characterized by global developmental delay with mildly delayed walking (by a few years), mild to moderate intellectual disability, and poor or absent speech that has material basis in homozygous or compound heterozygous mutation in the KICS2 gene on chromosome 12q14.
Identifier: DOID:0061114
Synonyms: MRT83
Parent terms: is a autosomal recessive intellectual developmental disorder
Evidence codes: IAGP association of genotype and phenotype

Associated genes (1):
- KICS2 (KICSTOR subunit 2): implicated, IAGP
